lytic vacuole membrane (GO:0098852)
Caenorhabditis elegans, WormEnrichr library GO Cellular Component 2018

Set type: genes annotated to a Gene Ontology cellular component

Genes (20):
haf-9, cup-5, vps-39, laat-1, T01H3.2, arl-8, imp-2, imp-1, hrg-1, zipt-11, ctns-1, imp-3, clh-6, haf-4, depd-5, sel-12, exl-1, vps-16, lmp-1, hop-1
